normal septum orientation
Schizosaccharomyces pombe, PomBase single-locus phenotype annotations

A physical cellular phenotype observed in the vegetative growth phase of the life cycle in which a cell has a septum in the normal orientation perpendicular the long axis of the cell.

Identifier: FYPO:0002873
Synonyms: normal septum orientation during vegetative growth
Parent terms: is a normal subcellular component during vegetative growth

Genes whose perturbation gives this phenotype (2):
- mid1 (anillin-related medial ring protein Mid1): mid1-9A (amino_acid_mutation, Not assayed or wild type, microscopy) PMID:30853434
- cdr2 (serine/threonine protein kinase Cdr2): cdr2-2A (amino_acid_mutation, Not assayed or wild type, microscopy) PMID:30853434
